Structure: adult antennal lobe projection neuron DA1 lPN
Species: Drosophila melanogaster
Database: Alliance of Genome Resources curated wild-type expression
Description: Adult uniglomerular antennal lobe projection neuron from the dorsal hemilineage of the lateral neuroblast (ALl1) whose dendrites mainly innervate antennal lobe glomerulus DA1 (Bates et al., 2020). It innervates the mushroom body calyx and a small area at the anterior edge of the lateral horn (Marin et al., 2002). It is a fruitless aDT-e neuron (Cachero et al., 2010; Ito et al., 2013). There are around eight of these per hemisphere, they fasciculate with the medial antennal lobe tract and they are cholinergic (Bates et al., 2020).
Identifier: FBbt:00067363
Synonyms: DA1 lPN; DA1_lPN; iACT (DA1); mALT (DA1)
Parent terms: is a adult uniglomerular antennal lobe projection neuron lPN; is a adult antennal lobe projection neuron DA1; is a Notch OFF hemilineage secondary neuron; is a adult fruitless aDT-e neuron; is a antennal lobe projection neuron to mushroom body; is a adult antennal lobe projection neuron to lateral horn; is a adult cholinergic neuron; is a medial antennal lobe tract projection neuron

Genes expressed here (6):
- tup (tailup): (adult stage, immunohistochemistry) PMID:17276922
- Eaat2 (Excitatory amino acid transporter 2): (adult stage, in situ reporter) PMID:21484805
- vvl (ventral veins lacking): (adult stage, immunohistochemistry) PMID:17276922
- fru (fruitless): (adult stage, in situ reporter) PMID:22592945
- Chi (Chip): (adult stage, immunohistochemistry) PMID:17276922
- Ten-a (Tenascin accessory): (adult stage, immunohistochemistry) PMID:22425994
